Organism: Drosophila melanogaster
Source: Gene Ontology annotations
Aspect: molecular function
Evidence codes: IBA biological aspect of ancestor; IDA direct assay

Genes annotated directly (5):
- RPA1 (Replication protein A1): enables, IBA
- tea (telomere ends associated): contributes to, IDA PMID:27835648
- moi (modigliani): contributes to, IDA PMID:27835648
- rad50 (rad50): enables, IBA
- ver (verrocchio): contributes to, IDA PMID:27835648

GO term: single-stranded telomeric DNA binding
Binding to single-stranded telomere-associated DNA.
Identifier: GO:0043047
Synonyms: telomeric ssDNA binding
Parent terms: is a telomeric repeat DNA binding; is a sequence-specific single stranded DNA binding
